Organism: Mus musculus (genes given as human orthologs)
Source: Harmonizome dataset MPO Gene-Phenotype Associations
Set type: phenotype
Association: gene-phenotype associations from phenotyping studies of knockout mice
Measurement: association by various assays depending on phenotype

Genes (8):
ABCA12, CYP26B1, EVPL, KRT1, SPINK5, ST14, TMEM79, TRPV3

Set: abnormal corneocyte envelope morphology
any structural anomaly of the electron-dense layer of highly transglutaminase cross-linked protein that is deposited on the inner surface of the plasma membrane of corneocytes in the outermost layers of the epidermis; a monomolecular layer of ceramides is covalently attached to the outer surface of the CE to form a hydrophobic lipid envelope that covers each corneocyte and provides continuity with the lipid matrix (Mammalian Phenotype Ontology, MP_0009594)
Link: http://www.informatics.jax.org/searches/Phat.cgi?id=MP:0009594
